Organism: Homo sapiens
Source: Enrichr library lncHUB lncRNA Co-Expression
Set type: genes whose expression correlates most with the named gene across public RNA-seq samples
Resource: https://amp.pharm.mssm.edu/lnchub/

Genes (100):
- ACAP1 (ArfGAP with coiled-coil, ankyrin repeat and PH domains 1)
- ADA (adenosine deaminase)
- APBB1IP (amyloid beta precursor protein binding family B member 1 interacting protein)
- ARHGAP15 (Rho GTPase activating protein 15)
- ARHGAP30 (Rho GTPase activating protein 30)
- ARHGAP9 (Rho GTPase activating protein 9)
- ARHGEF1 (Rho guanine nucleotide exchange factor 1)
- ARL5C (ARF like GTPase 5C)
- ARPP21 (cAMP regulated phosphoprotein 21)
- BCL11B (BCL11 transcription factor B)
- CARMIL2 (capping protein regulator and myosin 1 linker 2)
- CBFA2T3 (CBFA2/RUNX1 partner transcriptional co-repressor 3)
- CCR9 (C-C motif chemokine receptor 9)
- CD1A (CD1a molecule)
- CD1B (CD1b molecule)
- CD1C (CD1c molecule)
- CD1D (CD1d molecule)
- CD1E (CD1e molecule)
- CD2 (CD2 molecule)
- CD247 (CD247 molecule)
- CD28 (CD28 molecule)
- CD3D (CD3 delta subunit of T-cell receptor complex)
- CD3E (CD3 epsilon subunit of T-cell receptor complex)
- CD3G (CD3 gamma subunit of T-cell receptor complex)
- CD4 (CD4 molecule)
- CD40LG (CD40 ligand)
- CD48 (CD48 molecule)
- CD5 (CD5 molecule)
- CD6 (CD6 molecule)
- CD7 (CD7 molecule)
- CD8A (CD8 subunit alpha)
- CD8B (CD8 subunit beta)
- CD8B2 (CD8B family member 2)
- CEP128 (centrosomal protein 128)
- CERKL (CERK like autophagy regulator)
- DEF6 (DEF6 guanine nucleotide exchange factor)
- DGKA (diacylglycerol kinase alpha)
- DNTT (DNA nucleotidylexotransferase)
- E2F2 (E2F transcription factor 2)
- ELOVL4 (ELOVL fatty acid elongase 4)
- FYB1 (FYN binding protein 1)
- GMFG (glia maturation factor gamma)
- GPSM3 (G protein signaling modulator 3)
- GRAP2 (GRB2 related adaptor protein 2)
- HMGB2 (high mobility group box 2)
- ICOS (inducible T cell costimulator)
- IKZF1 (IKAROS family zinc finger 1)
- IL16 (interleukin 16)
- IL2RG (interleukin 2 receptor subunit gamma)
- IL7R (interleukin 7 receptor)
- ITGAL (integrin subunit alpha L)
- ITK (IL2 inducible T cell kinase)
- LAT (linker for activation of T cells)
- LCK (LCK proto-oncogene, Src family tyrosine kinase)
- LCP2 (lymphocyte cytosolic protein 2)
- LEF1 (lymphoid enhancer binding factor 1)
- LTB (lymphotoxin beta)
- LY9 (lymphocyte antigen 9)
- MZB1 (marginal zone B and B1 cell specific protein)
- NFATC3 (nuclear factor of activated T cells 3)
- NLRC3 (NLR family CARD domain containing 3)
- OR10R2 (olfactory receptor family 10 subfamily R member 2)
- OR10T2 (olfactory receptor family 10 subfamily T member 2)
- PITPNM2 (phosphatidylinositol transfer protein membrane associated 2)
- PTCRA (pre T cell antigen receptor alpha)
- PTPN7 (protein tyrosine phosphatase non-receptor type 7)
- PTPRC (protein tyrosine phosphatase receptor type C)
- PVRIG (PVR related immunoglobulin domain containing)
- RAC2 (Rac family small GTPase 2)
- RAG1 (recombination activating 1)
- RAG2 (recombination activating 2)
- RASAL3 (RAS protein activator like 3)
- RCSD1 (RCSD domain containing 1)
- RHOH (ras homolog family member H)
- RNASEH2B (ribonuclease H2 subunit B)
- SASH3 (SAM and SH3 domain containing 3)
- SEPTIN1 (septin 1)
- SEPTIN6 (septin 6)
- SH2D1A (SH2 domain containing 1A)
- SH3TC1 (SH3 domain and tetratricopeptide repeats 1)
- SIRPG (signal regulatory protein gamma)
- SIT1 (signaling threshold regulating transmembrane adaptor 1)
- SLA (Src like adaptor)
- SLAMF1 (signaling lymphocytic activation molecule family member 1)
- SNX20 (sorting nexin 20)
- TBC1D10C (TBC1 domain family member 10C)
- TCF7 (transcription factor 7)
- TFDP2 (transcription factor Dp-2)
- THEMIS (thymocyte selection associated)
- TMC8 (transmembrane channel like 8)
- TMEM131L (transmembrane 131 like)
- TMIGD2 (transmembrane and immunoglobulin domain containing 2)
- TRAF3IP3 (TRAF3 interacting protein 3)
- TRAT1 (T cell receptor associated transmembrane adaptor 1)
- TTC24 (tetratricopeptide repeat domain 24)
- UBASH3A (ubiquitin associated and SH3 domain containing A)
- VAV1 (vav guanine nucleotide exchange factor 1)
- WAS (WASP actin nucleation promoting factor)
- ZAP70 (zeta chain of T cell receptor associated protein kinase 70)
- ZNF101 (zinc finger protein 101)

Gene set: LINC02325
